Organism: Mus musculus
Source: Gene Ontology annotations
Aspect: molecular function
Evidence codes: ISO sequence orthology

Genes annotated directly: enables, ISO (9):
- Akr1c21 (aldo-keto reductase family 1, member C21)
- Akr1c19 (aldo-keto reductase family 1, member C19)
- Akr1c14 (aldo-keto reductase family 1, member C14)
- Akr1cl (aldo-keto reductase family 1, member C-like)
- Akr1c18 (aldo-keto reductase family 1, member C18)
- Akr1c6 (aldo-keto reductase family 1, member C6)
- Akr1c13 (aldo-keto reductase family 1, member C13)
- Akr1c20 (aldo-keto reductase family 1, member C20)
- Akr1c12 (aldo-keto reductase family 1, member C12)

GO term: ketoreductase activity
Catalysis of the reduction of a ketone group to form the corresponding alcohol.
Identifier: GO:0045703
Parent terms: is a oxidoreductase activity, acting on CH-OH group of donors
